Acidosis, Lactic
Homo sapiens, DisGeNET, all sources

UMLS: C0001125
Class: Disease or Syndrome

Score 0.3 or more (7):
- PDHA1 (pyruvate dehydrogenase E1 subunit alpha 1)
- MT-TL1 (mitochondrially encoded tRNA leucine 1 (UUA/G))
- DNM1L (dynamin 1L)
- RRM2B (ribonucleotide reductase regulatory TP53 inducible subunit M2B)
- MT-ND6 (mitochondrially encoded NADH dehydrogenase 6)
- PLAT (plasminogen activator, tissue type)
- ATAD3A (ATPase family AAA domain containing 3A)

Score 0.1 to 0.3 (162):
MT-CYB, ACAD9, POLG, MTO1, PDP1, ATP5F1E, BCS1L, MT-CO1, MT-ND1, PC, SCO2, ISCU, RMND1, DLD, SLC37A4, HADHA, KARS1, MT-ND4, NDUFS4, SLC25A3, EXOSC9, SURF1, TUFM, SUCLA2, WARS2,
FBXL4, LIPT1, NDUFB11, TRMT10C, TMEM70, COQ9, ELAC2, MRPS14, EARS2, IBA57, ALDOB, SLC25A4, ATP5F1D, BCKDHA, BCKDHB, CA5A, CHAT, COX6B1, COX8A, COX10, COX15, CYC1, DBT, DGUOK, DLAT,
TYMP, FH, G6PC1, GFER, HSD17B10, HADHB, HADH, MIPEP, MPV17, MT-TC, MT-CO2, MT-CO3, MT-ND2, MT-ND3, MT-ND5, MT-TF, MT-TH, MT-TK, MT-TN, MT-TQ, MT-TS1, MT-TS2, MT-TT, MT-TV, MT-TW,
NDUFA1, NDUFA6, NDUFA10, NDUFB3, NDUFB9, NDUFB10, NDUFS1, NDUFS2, NDUFS3, NDUFV1, NDUFS6, NDUFS8, NDUFV2, PCCA, PCCB, PCK1, PDHB, PHKA2, PHKG2, PPM1B, SCO1, SDHA, SLC3A1, TK2, UQCRFS1,
PDHX, SUCLG1, PREPL, TSFM, LRPPRC, SLC25A13, FARS2, LIAS, USP18, FASTKD2, LARS2, MLYCD, ETHE1, NDUFAF3, TPK1, COQ2, NFU1, NDUFAF4, PNPLA8, MRPS16, YARS2, MRPS7, NDUFAF1, TACO1, TIMMDC1,
LARS1, MPC1, FOXRED1, TRMU, AGK, TMEM126B, COQ8A, LYRM4, AARS2, SLC25A19, MRPS34, NDUFAF5, CAMKMT, NUBPL, PUS1, COA8, GTPBP3, SERAC1, COX14, LYRM7, ATPAF2, NDUFAF2, TIMM50, COX20, SFXN4,
MICOS13, NDUFA11, NAXE, TANGO2, NDUFAF6, SLC25A42, NDUFS7, LIPT2, COA6, BOLA3, UQCC3, PET100

Score below 0.1, mostly text-mined (40):
- HSPA5 (heat shock protein family A (Hsp70) member 5)
- MB (myoglobin)
- TFAM (transcription factor A, mitochondrial)
- TXNIP (thioredoxin interacting protein)
- ALB (albumin)
- AQP9 (aquaporin 9)
- ATF4 (activating transcription factor 4)
- ALDH7A1 (aldehyde dehydrogenase 7 family member A1)
- CA2 (carbonic anhydrase 2)
- ECHS1 (enoyl-CoA hydratase, short chain 1)
- FBP1 (fructose-bisphosphatase 1)
- GSTZ1 (glutathione S-transferase zeta 1)
- IL6 (interleukin 6)
- IL10 (interleukin 10)
- MET (MET proto-oncogene, receptor tyrosine kinase)
- NDUFA5 (NADH:ubiquinone oxidoreductase subunit A5)
- OPA1 (OPA1 mitochondrial dynamin like GTPase)
- MAP2K7 (mitogen-activated protein kinase kinase 7)
- PTBP1 (polypyrimidine tract binding protein 1)
- PTGS1 (prostaglandin-endoperoxide synthase 1)
- RPS6KA3 (ribosomal protein S6 kinase A3)
- SRSF2 (serine and arginine rich splicing factor 2)
- SI (sucrase-isomaltase)
- SLC5A2 (solute carrier family 5 member 2)
- TNF (tumor necrosis factor)
- TTR (transthyretin)
- UQCRB (ubiquinol-cytochrome c reductase binding protein)
- EIF2S3 (eukaryotic translation initiation factor 2 subunit gamma)
- MGAM (maltase-glucoamylase)
- ABCB6 (ATP binding cassette subfamily B member 6 (LAN blood group))
- RNPS1 (RNA binding protein with serine rich domain 1)
- TRS-AGA2-3 (tRNA-Ser (anticodon AGA) 2-3)
- UQCRQ (ubiquinol-cytochrome c reductase complex III subunit VII)
- ZDHHC13 (zDHHC palmitoyltransferase 13)
- SLC47A1 (solute carrier family 47 member 1)
- MRPS22 (mitochondrial ribosomal protein S22)
- VARS2 (valyl-tRNA synthetase 2, mitochondrial)
- UQCC2 (ubiquinol-cytochrome c reductase complex assembly factor 2)
- ARRDC4 (arrestin domain containing 4)
- LINC01194 (long independently transcribed non-coding RNA 1194)
